Eikenella corrodens: curated Gene Ontology annotations
Source: UniProt-GOA
Evidence codes: ISS sequence or structural similarity

tRNA methylation (biological process, GO:0030488)
- trmO (tRNA (adenine(37)-N6)-methyltransferase): involved in, ISS

tRNA (L-threonylcarbamoyladenosine(37)-C2) methyltransferase activity (molecular function, GO:0089715)
- trmO: enables, ISS

tRNA binding (molecular function, GO:0000049)
- trmO: enables, ISS
